Set: HP_SPONTANEOUS_PNEUMOTHORAX
Species: Homo sapiens
Database: MSigDB 2026.2.Hs, Human Phenotype Ontology
Description: Spontaneous pneumothorax. Pneumothorax occurring without traumatic injury to the chest or lung. [https://orcid.org/0000-0002-0736-9199]
Exact source: HP:0002108

Members (23):
ADAMTS2, ADAMTS3, ATP6V1E1, CAV1, CCR2, COL3A1, DZIP1L, FLCN, IPO8, MAP2K1, NRAS, PKHD1, PRDM10, RAI1, SFTPB, SFTPC, SMAD2, SMAD3, TGFB2, TGFB3, TGFBR1, TGFBR2, THSD4
